Leukemia_Wilson06_50genes_SigDifferentialClusterA
Homo sapiens, GeneSigDB

Table S2.1. Genes with significant differential expression patterns between VxInsight cluster A and the rest of the cases

Tissue: Leukemia
Study organism: Human
Platform: affy_HG-U95Av2
Source paper: PMID 16597596, TableS2-11

Genes (51):
- HLA-DQB1 (major histocompatibility complex, class II, DQ beta 1)
- RAB31 (RAB31, member RAS oncogene family)
- HLA-DRB3 (major histocompatibility complex, class II, DR beta 3)
- CD74 (CD74 molecule)
- IRX5 (iroquois homeobox 5)
- SMC4 (structural maintenance of chromosomes 4)
- HCK (HCK proto-oncogene, Src family tyrosine kinase)
- RRAS (RAS related)
- NCF2 (neutrophil cytosolic factor 2)
- RHOBTB1 (Rho related BTB domain containing 1)
- HLA-DMA (major histocompatibility complex, class II, DM alpha)
- MEIS1 (Meis homeobox 1)
- ANKMY2 (ankyrin repeat and MYND domain containing 2)
- ZNF254 (zinc finger protein 254)
- HLA-DMB (major histocompatibility complex, class II, DM beta)
- DDX52 (DExD-box helicase 52)
- RASGRP3 (RAS guanyl releasing protein 3)
- RNMT (RNA guanine-7 methyltransferase)
- PAIP1 (poly(A) binding protein interacting protein 1)
- BCLAF1 (BCL2 associated transcription factor 1)
- GSE1 (Gse1 coiled-coil protein)
- FAM168B (family with sequence similarity 168 member B)
- CD300A (CD300a molecule)
- USP20 (ubiquitin specific peptidase 20)
- KDM5B (lysine demethylase 5B)
- MYB (MYB proto-oncogene, transcription factor)
- RYK (receptor like tyrosine kinase)
- FOXC1 (forkhead box C1)
- HLA-DRA (major histocompatibility complex, class II, DR alpha)
- CHD9 (chromodomain helicase DNA binding protein 9)
- GPX1P1 (glutathione peroxidase pseudogene 1)
- TFDP2 (transcription factor Dp-2)
- ACSM3 (acyl-CoA synthetase medium chain family member 3)
- HLA-DPB1 (major histocompatibility complex, class II, DP beta 1)
- HLA-DPA1 (major histocompatibility complex, class II, DP alpha 1)
- ADARB1 (adenosine deaminase RNA specific B1)
- WT1 (WT1 transcription factor)
- IGSF6 (immunoglobulin superfamily member 6)
- MYCN (MYCN proto-oncogene, bHLH transcription factor)
- CTCF (CCCTC-binding factor)
- PECAM1 (platelet and endothelial cell adhesion molecule 1)
- LTBP1 (latent transforming growth factor beta binding protein 1)
- FCGRT (Fc gamma receptor and transporter)
- HLA-B (major histocompatibility complex, class I, B)
- LY86 (lymphocyte antigen 86)
- THOC1 (THO complex subunit 1)
- CASP3 (caspase 3)
- COL4A5 (collagen type IV alpha 5 chain)
- GNPDA1 (glucosamine-6-phosphate deaminase 1)
- PBX3 (PBX homeobox 3)
- ELF2 (E74 like ETS transcription factor 2)
